Organism: Homo sapiens
Source: Rat Genome Database disease ontology annotations
Evidence codes: EXP inferred from experiment; IAGP association of genotype and phenotype; ISS sequence or structural similarity

Genes annotated directly (1):
- PDCD10 (programmed cell death 10): EXP from CTD; IAGP from ClinVar; IAGP from OMIM; 14 more | exacerbates, IAGP PMID:25122144 | onset, IAGP PMID:17041941

Disease: cerebral cavernous malformation 3
A cerebral cavernous malformation that has material basis in mutation in the PDCD10 gene on chromosome 3q26.1.
Identifier: DOID:0060671
Synonyms: CCM3; cerebral cavernous malformations 3; PDCD10-related disorder
Parent terms: is a autosomal dominant disease; is a intellectual disability; is a Familial Cerebral Cavernous Malformation; is a Micrognathism
